Organism: Homo sapiens
Source: Enrichr library TargetScan microRNA 2017
Set type: predicted targets of a microRNA
Resource: http://www.targetscan.org/

Genes (1571):
PALD1, PEX3, CPSF6, ETV4, ACSS1, NTM, LYST, COG5, TIGD3, RBBP9, SLC25A23, DCC, SACK1A, DDX3X, CLHC1, MAPK1, ZNF512, NHSL3, BDP1, SPRING1, ENAM, SFPQ, AMD1, DNAI4, C8orf34,
MDGA1, POFUT2, TMEM201, SEPTIN9, ACER3, ATP1A4, CLIC6, MKLN1, CYCS, TNFRSF1B, PCDHA2, NUP62CL, ADAT2, AGTR2, OCLN, SLC44A1, SCRN3, NPR3, PTGS1, GINS3, ZNF799, PCDHA13, SLC37A1, PTK7, ARHGEF37,
IFT80, CDPF1, CBL, PAICS, BDKRB2, MECP2, SLC22A23, PREPL, NAP1L1, SLC47A1, SERINC5, PRAMEF5, GAPVD1, SYF2, CENPP, ADAMTS3, LMOD3, PIP4P2, MAP4K5, MAGEF1, ALG10B, SLC46A1, SEC23B, C17orf75, FUT9,
PCDHB4, SAP30L, VPS53, GLCCI1, PRAMEF15, AKR1B1, SIRPB2, PAPOLA, PAQR7, CHD6, RDH10, IGF2BP2, PCDHA5, PPFIBP2, ZNF236, BAG4, ITPR2, CALU, NEK2, SH3BP5L, PHF20, TBX10, LMOD1, IL12RB2, GPD1L,
NODAL, SIX1, IYD, ZYX, AMOTL1, GFRA1, WASF3, TP73, TRPM7, MCC, JADE2, CFAP157, KLLN, ZBED1, MCM3, ARHGEF35, DNM3, ZNF445, PDLIM2, HIP1, PCYT2, UNC119B, KLF15, NIPA1, OR52D1,
JAK2, SEC61A1, FLT4, GRIN2B, SNAPC5, CD84, NUDT16, AP1G1, KASH5, NCOA5, SMG5, RTKN2, CD109, FAF2, AGL, LAPTM4B, KIAA0408, KCNA1, ZNF780B, S100A16, ATG2B, CCDC17, CYTIP, VMA12, SCNN1A,
WDR89, ICA1, AKAP6, TNFSF10, MVB12B, TM4SF1, CCDC141, TPBG, PCDHA10, KRT2, TFDP2, ADORA1, RSBN1, ZNF623, MON2, PGM2L1, FGR, MBLAC2, PDZK1IP1, RPL36A, CLDN19, GOLIM4, ABHD6, NPHS2, CD36,
JRK, FAM168A, GAA, PRAMEF11, NAV1, RNF213, MON1B, SCN9A, LMF2, RCHY1, BRWD1, CRIP3, SDC2, GPR26, PREP, PRLR, FCF1, CCDC144NL, RFTN2, PRAMEF4, CCSAP, UCP3, BNC2, RPL32, ARL1,
LINC02694, UBN2, ZNRF3, XTBD1, SLC6A4, DR1, PIK3AP1, HS3ST5, ZNF264, IRF6, REG1A, IBA57, LY75-CD302, FKBP5, IL6ST, CREBL2, GLCE, ACP3, PGR, METTL16, ABCC6, ZCCHC4, PAK5, MED9, DMRTC1,
CHIC1, SLC8A1, RGL1, SNAPC3, H6PD, BCAS2, PKN2, KDM2A, PRKAB1, PACSIN3, PPP2R1A, TAB3, PABPC4L, KIF5C, SIRT1, BNIP5, CD226, BCAP29, TMEM120B, RETREG3, CRTAP, DIP2B, KLF6, EPM2AIP1, CACNA1C,
CCDC25, APBB1, SETD7, CD44, SWAP70, LACTB, INSM1, SRFBP1, PLAA, PELI2, CPNE8, TRMT9B, PLAGL2, OTULIN, SNAP29, USP31, BCCIP, PRKAA2, SNX27, LIMD2, HOXB9, DUOX1, TMEM167A, PITPNB, UNC13B,
HCFC2, C14orf119, PITPNM3, PROX1, CTCFL, LRP8, SMAD3, LRRC2, BACH2, RBM38, PID1, HOXB4, MSC, RNASEH2C, STRA6, GBP4, CD164L2, SORBS1, TEC, PPM1A, EXD2, VGLL1, QTRT2, GIPC2, TNFAIP8,
IP6K1, IDS, ATP13A3, PDE12, GPR37L1, LIMCH1, CYP8B1, C5orf22, GABRA4, PTCD3, PIGV, TTC33, KIT, IPO9, HYAL1, OTUD3, CA13, CA2, ZDHHC3, RPL28, ANKRD10, FRAS1, ZXDB, CXCR4, CD276,
MME, CD80, MTMR10, CHODL, KIRREL3, ABCG2, DRC8, KIR3DL1, POLE, WIPF2, MRAP2, PDGFRB, DMTF1, PDE5A, NUDT10, ETV5, AJUBA, CXorf38, BIVM, C11orf91, HIBADH, ENTPD1, CCNG2, C17orf107, CAMKK2,
GGA2, CHST12, C20orf203, PRPF39, SUB1, CRBN, ENAH, FOXN3, CD302, TGFB2, EDA, USP6, SOX12, TCF4, RALBP1, FNBP1L, PROSER2, NPRL2, GCM1, PRKAR2B, AARS2, HS6ST3, KATNAL1, DTX4, ADAR,
IL20RB, HPS3, SRGAP1, USP7, ST3GAL2, STIL, MCHR2, BMPR1B, SLCO4C1, DLGAP4, UHMK1, NIPSNAP2, TMOD1, CBFB, PDK3, ACTR8, ASPH, RAPGEF5, FBXO21, FSD1L, JMY, PIGM, UBE2J1, BNIP3L, GFPT1,
SMIM12, ZNF592, RIMKLA, TMEM237, GUCY1A1, ATF3, RHOT1, SNN, SELENOP, FGFRL1, PNMA2, TM2D3, SNRPB2, CNOT4, TREML2, SEC62, BTC, PAPSS2, LRATD1, MARCHF8, CACYBP, EBF3, PXMP4, DUSP4, MPPED2,
BACH1, SLC2A4, CHRAC1, ABCF2, TMEM52B, RBM14, ARRB1, SH3KBP1, SLC37A2, PLA2G15, PTPRT, KIAA2013, RPS6KA6, MRPL45, CSMD1, SPCS2, MFAP5, HEMK1, SCARB2, CTDSPL, HOMER1, KCTD8, APAF1, CABLES1, ZSCAN22,
HIF3A, FKBP4, PCDHA6, RMND5A, CAV2, ERMN, RNF38, EDC3, ZNF711, CPEB4, METAP2, PIWIL4, COA5, SOX5, PCDHA12, RAB27B, KLF12, ATL2, ABCG4, ZNF557, LEPROT, KCNH8, RHOBTB1, PDPR, OTUD7B,
ANLN, MCOLN2, ZNF322, MCTS1, DNAJC3, SMAD9, TMEM167B, SRGAP2, SCN3B, TLK2, GPRASP3, FZD4, TNRC18, CCND3, SKA2, MRPL19, SMG6, HNRNPDL, TMEM138, TRIM5, PRICKLE2, PCDHB9, SACK1C, RNF146, POLD3,
PCDHA9, L3HYPDH, TMED5, ZNF304, ZNF879, GAS2L1, SGCD, PEA15, TRPS1, USP37, NEK9, IL6R, RAB7A, NOC3L, SNX18, TRDMT1, ZBTB33, SRPK2, CDS2, UCK1, SLC2A5, SRPRB, TPD52, LRRC58, RNF182,
SNX29, MINPP1, UMODL1, PIKFYVE, LEMD2, NTSR1, KRT5, NEURL1B, NCAN, UBIAD1, CDH4, KLHL24, ZMYM2, LDLRAD4, BCL2, DZIP3, TOR1AIP2, C2orf68, AQP2, CAND2, USP44, KLHL23, EXOC3-AS1, ZNF805, PDP1,
CYLD, SHROOM4, DEPTOR, NT5DC3, AGK, SLC38A4, SLC26A2, GSG1L, LAMC1, FOXO3, TACC1, TENM1, CREB1, ING3, CHID1, TNIK, AMMECR1L, ANGEL2, PPAT, PIAS3, CALML4, MALL, TRIO, AARS1, CACUL1,
CBX1, PCDHA11, S100A7A, ZNF460, ATP6V1C1, DOCK4, NAA50, ZNF585A, PLXNA1, DTHD1, OLA1, ZEB1, PIP4P1, CGGBP1, PAFAH1B1, SHISA9, EXOC8, NEBL, AP3M1, PTAR1, PRRG3, RFC1, FAM86B2, CLOCK, DCP2,
SHANK2, EPPIN-WFDC6, CFL2, MICU3, PTCD2, NPC1L1, AKR7A2, BRCC3, AK4, CSNK1G1, OLFM1, TTC19, LDB3, IRAK3, RNF169, NFATC4, DAB2, ELK4, C1GALT1, LRRC74A, ITGB3BP, OLFM4, ADRB1, DLGAP1, MARK1,
HSP90AB1, MTRF1L, NEK3, CD59, AMER1, ZNF668, SELENOT, PLA2G4F, PPARGC1B, HOOK3, DPYSL5, TRIM2, TRAK1, PCGF5, ZSCAN30, ECT2L, MRPL35, AAK1, AXL, AGPS, TYK2, TBC1D12, GPI, PRMT8, FOXF2,
PNPO, AHCYL1, STAT2, KLHDC10, MAFG, KCTD14, SOX9, HAS3, IL33R, AHR, USP22, FREM1, ZSWIM1, TAFA4, SLC35A2, PTGR3, XPO1, FBXO34, PLD1, COL8A2, PCDHA1, ABCG1, FGF11, HDAC7, SLCO1C1,
STK38L, PGPEP1, CUL4A, MXD1, NEDD4L, EIF5A2, SLC25A40, OTULINL, CYRIA, NSD1, C18orf32, BRIP1, LUC7L2, SPIN1, SPTLC3, TGM3, DAP, AFF3, TAF5L, PTP4A2, RNF2, YPEL5, SLC24A2, RAP1GDS1, MTFR1L,
SYS1, CAMTA1, CACNG2, GDAP1, KCNK10, FMNL3, CCDC152, FAM86B1, TRIM14, ADCY7, E2F7, IFI44, PPP2R5C, SEPTIN7, ELF3, PGRMC2, TNFRSF10B, PNPLA2, UBE2D2, YPEL1, LRRC1, RBM8A, ITK, JMJD4, INSIG1,
SEC22A, NAALADL2, SLC9A5, ZNF398, CELF2, PDE7B, OAZ2, ZC3H12C, KLHDC1, LAMA4, BBS4, C15orf62, ACSF3, YES1, MBD4, PAQR3, SEC14L5, ATXN1, KAT2B, ELMOD2, SLC7A11, HYCC1, CCDC88A, F11R, PRAMEF9,
CETN1, GJB3, ARL10, LPAR5, KIF3B, SLFN13, TMPO, NUDT19, DEDD, CDCA4, ZFP1, ACACB, GCNT2, EPB41L3, MICAL3, GALNT9, NRG3, ACVR2B, ALX4, AVPR1B, NSL1, DMD, TEP1, EPC2, CCND1,
BMF, COL4A6, ANKRD6, RAD51B, IRS1, LINC02870, TBC1D25, CYP19A1, GALK2, MRPS35, PAQR8, WIPF1, SERTAD4, MYPN, TRAK2, PROSER3, IL5RA, GNAO1, F13A1, ARL6IP5, MAP2K6, CCDC43, PCDHA4, NANOS1, TMEM143,
GPR153, SLC39A14, TRAF3, GLRB, IL24, UBE2F, KIF5B, BCLAF3, PTPN3, SELENOI, TP53BP2, ANKRD22, CLEC2D, MECR, ZHX3, MYO19, GABRG1, CD34, DYRK2, NUDT15, UQCRB, HAPLN3, CSTF2T, FOSB, GLT1D1,
CALD1, RER1, GPRIN1, TAF9B, MBNL3, KCNAB2, CREBRF, SPTSSA, MBOAT4, PNMA8B, TP53, RRM2, CCDC71L, PLA2G6, GABRB2, GPR83, LINC01465, MSR1, OSGIN2, PHC1, MEPCE, PCDHA3, RERG, CLIC5, B3GNT2,
UBE3B, HJV, AKT3, ARCN1, DDA1, GNB4, FBXL20, DOT1L, GOLM2, ZKSCAN3, TMX1, ZFAND3, TPK1, TIMM10B, KCNA3, INSYN2A, ALDH5A1, PICALM, REG1B, SNF8, TIMELESS, ADD2, MTOR, KLC1, PLEKHA6,
LAMC2, TEAD1, DCAF5, MANEA, PEX5L, RELB, OCRL, POLI, SPART, RBM24, TTC28, RAB3GAP2, LGI2, LAMP2, BRINP3, NUDCD1, TRIM68, LINC02693, CNP, SYNPO2, FIGN, ATP5IF1, KLHL4, PAN2, LYRM7,
TUBB, PRRC2C, PSD2, RAB12, DAG1, ICE2, G3BP1, SASH1, HNRNPH1, AXIN1, SRSF10, KCND2, ZNF490, TANC2, CTSO, HCN1, ERG, ZC3H4, EIF4H, TLCD2, RTN4RL1, URI1, TBC1D4, CPAP, NEK1,
PDE4D, KIAA1143, SLC25A21, PMP22, TOMM70, ERLIN2, KCNA5, DELE1, RDH12, PKHD1L1, RIOK1, MYLK4, CCDC6, RAD51AP1, NHERF1, RPRD1A, MTCL3, ZC3HAV1, ACAT1, FOXI2, BHLHE41, HDAC2, HADHA, RPRD2, ZNF585B,
SGMS2, INTS6L, SP3, CDCA2, CSNK1G2, PHC3, WBP2NL, EDEM1, FLOT1, CREB3L2, ZNF441, CLMN, HAUS2, FOXK1, PGRMC1, ZNF532, ZNF641, SLAMF8, ANXA11, PAPOLB, SPATA13, CASP2, PGM3, TMEM233, TIMM8A,
ONECUT2, RAB2A, ILDR2, ZC3H6, GATAD1, CES3, SEMA3D, DPP3, UNC5C, AQP4, CCDC34, SLC6A17, COA7, AP5Z1, STPG1, PURB, GBE1, WNT5A, USP1, DHX33, TGOLN2, PSD3, TENT4B, PLXNB2, RAVER2,
DYNC1LI2, NTRK2, AFF1, PCBD2, SYT11, ZNF704, UBR1, JPH3, DPH2, GXYLT1, CACNB2, CFLAR, SETD6, CLCN5, INO80D, ABLIM2, PADI3, UPF2, LYRM2, TIGIT, PLXNA4, RBMS3, ZNF234, ZC3H11A, CNOT1,
FKTN, MMAA, FOXL2NB, SV2B, RNF20, PNPT1, PRRG4, C6orf120, FAM90A7, KANSL3, CACNB4, FBXO40, HEBP2, MOSMO, SLC22A8, RPS6KA3, AQP1, P3H2, PRPF40A, DMRTC2, RHO, CDHR3, POU2AF3, RABEP1, BCL7B,
TAF1, TTLL7, NAPEPLD, LMTK2, ATP6V0E2, GDA, COL6A3, TSHZ1, SLC35F2, PTP4A1, CRCP, REXO1, FCRLA, NCS1, GRPEL2, PLEKHB2, HHAT, ZNF614, DMRTC1B, ZDHHC23, MEGF9, CDK6, GABBR1, TESK2, MTCH1,
CDY1B, TAF11, ASTN2, KAZN, ACAP2, ZHX1, MOSPD1, MGME1, TSPAN7, MPZL1, WDR5, CACNA1B, INHBC, SYNE3, SLC30A8, RABGEF1, HPGD, PCDHAC1, CLDN7, SEMA3C, LGALS8, SELENOS, DCAF10, PDS5A, FEN1,
SLC9B1, MAU2, GATAD2A, C6orf89, RNF103-CHMP3, CDH8, MGAT3, XYLT1, MLLT3, KCNJ14, PTCHD1, FCGR3B, TMOD2, ZDHHC21, ANXA2, GMFB, NUFIP2, UTS2B, HS6ST1, ADGRL1, PMVK, CNGB1, WNK1, ST6GAL2, ARHGAP29,
HNRNPUL2, YTHDF2, NUP133, FAM174B, FDX1, TSEN34, SLC4A7, ZNF519, ATG4C, C3orf70, SDK1, LRRC8B, EPB41L5, L2HGDH, TNKS, CERS6, PTPRE, SLC5A12, PXDN, PEDS1, SLC5A8, MTMR6, RANBP17, TMBIM4, MCUR1,
HLA-E, AEBP2, COLGALT2, RASAL2, FRZB, NKIRAS1, TEF, ARIH1, TRIM67, CBFA2T2, KCNMA1, XIAP, TAOK1, ZFHX2, ZNF217, EIF3J, FAM8A1, MATCAP2, EIF1, KCNH1, SAXO6, MAML2, BMP8A, TIMP3, RBFOX1,
REG4, ASB1, TK2, IMPA1, STS, PCDHA8, CALB1, ZXDC, TMEM123, PCDHA7, HMGXB4, TYW5, SAMD14, MRPS14, MEAK7, LZTS3, ERC1, RPL41, THRB, TSPAN14, SHISAL1, NFE2L1, PLEKHG2, PRRC2B, TNFSF4,
ENO1, RAD50, GSTM5, SLC23A3, PLEKHG5, ERCC4, EBNA1BP2, CHERP, DIPK2B, COG3, B4GALT2, PLAGL1, LINC02872, TRIM8, CDK5R1, CDKL4, MCF2L, SH3RF3, CHST4, EP400, TFEC, TMEM139, ATPAF2, MAGOHB, PPARA,
GIPC3, TMEM106A, TUFM, STEAP4, PRRX1, TIGAR, MIP, SCUBE3, CLIP2, TANGO6, RASAL1, MAP10, ELAPOR2, FBXL17, ACSL3, GPR156, TAOK2, TMEM186, CD99L2, ZNF670, UBA52, LRFN1, FHDC1, EYA2, EPB41L4A,
PLAC4, GPAM, ZNF185, PRKD3, AFDN, FPGS, SEMA5A, AK2, LAT2, GJC1, HAPLN4, STOX2, LIFR, ATP11C, RBFA, PPP1R16B, GRIP2, KLF1, RIT1, EHD4, RBM12, LIMK1, SLC16A9, PCYT1B, REXO1L1P,
C16orf82, ATPAF1, CBX5, NHLRC2, ARID1B, NUDT11, MMUT, KSR2, ZKSCAN2, PROK1, RSL1D1, SMIM15, HCLS1, USP20, ZBTB14, POLR1D, MBNL1, NWD1, HLF, DHRS2, FXR1, SLC12A6, LHFPL2, AMER2, ZNF701,
KCNT2, CASC3, SLC38A12, ARID5B, GRK3, TESMIN, GSDME, RHOBTB2, RYBP, BCL6B, RCOR1, GMPR2, WASF2, MYLK, KCNJ9, SHC3, TSC1, HPN, ARHGAP31, RHBDD1, IGF2, KPNA6, SPICE1, SYNGR1, TRIM39,
ENTPD4, PRTG, DESI1, DACH1, XPO5, SSR3, CFTR, SORT1, CLDN11, CLEC16A, DUSP16, LSMEM2, YWHAQ, CTC1, EFCAB14, SHLD2, ALG9, CMTM4, GABRA1, ZNF44, CHCHD3, TMEM176B, PHAX, UNC5B, KNCN,
ANKEF1, DCX, ACSL6, ERC2, PRRT3, NUP210, CC2D2B, COL4A1, TMEM164, TRMT13, PRDM10, OSER1, FZD10, PHLPP2, KCTD9, SMAD2, LIM2, TMEM198, QKI, SLC5A7, YAF2, SREK1IP1, HAUS6, TMTC1, ACP1,
RMP64, CNKSR3, BCAT1, YJU2, CLDN8, DCAF17, ACOX1, ARHGAP19, BICRAL, ITGB1BP2, PHF21A, SUSD5, CX3CL1, PCDHAC2, ROBO1, DENND10, RPS24, PUSL1, RIMS4, ADAMTS2, GRIN3A, ZNHIT6, CCN3, FAM219A, DSG3,
UBE2M, ZFTRAF1, PAPPA, CDY1, ARSB, RGS5, POU2F3, CBLN3, IMMT, TMEM248, ALG10, TXLNA, FAM185A, TRIM38, CCNDBP1, BAK1, MAPK9, FZD5, PPP6C, UBE2W, HECTD4, TPM3, LURAP1, PDS5B, SART1,
ZNF443, MAP2, HECA, NDUFC2-KCTD14, PTBP2, GATAD2B, TLR2, RAB11FIP4, FCHSD2, SGPP1, SLC1A2, GPR180, PHF6, ABHD5, MASP1, GALNT17, ZSCAN32, DKK1, USP32, SLC22A16, KCTD21, CENPQ, STXBP1, PRKG1, CDC42BPA,
COBLL1, PANX3, P4HA2, AFF2, NAMPT, CSDC2, RPTN, MLEC, SHISA6, RPAIN, RFWD3, MLLT6, PI15, UTRN, KDM5B, PPP1CB, TGFBR1, SLC5A3, MPP2, ATXN7L1, FGF7, HPS1, GSTA4, TIA1, RALGAPB,
ELK3, RPP30, PAX6, FAM13A, FIGNL1, CPEB3, SLC31A1, MYSM1, SRD5A1, ERGIC2, TMEM131, WARS1, IGF1R, ZC3H12B, ITGA10, EIF5AL1, RHOQ, AGFG1, PTBP1, RUNX2, POLR3H, SGSM3, LTB4R, CDHR1, CUL2,
HMCN1, TAF7, WNT5B, CHMP3, SETBP1, ZBTB42, FHIP2A, MGAT4A, UBQLN2, C1orf21, MSL3, SYNJ2BP, MAP3K2, ST6GALNAC1, USP24, HCCS, ZNF317, ENOPH1, FZD2, UPF3B, PARVA, DCN, RAB31, SLC38A1, SLC7A3,
ADAMTS5, TASOR, EPN2, PLCB4, MYO3B, NLRP1, PCLAF, SNRPD1, CLDND1, DUXA, CSPG4, B3GAT3, LRRFIP1, NONO, ATG14, SERP1, TSC22D2, STMN3, SLITRK4, SLC7A5, IL7R, TMCO1, PHLDA1, RASSF3, COL4A4,
TMBIM1, VPS72, TRMT61A, CANX, RBM4, NEFL, B3GLCT, KCMF1, XYLT2, CAMLG, SOCS6, OTX1, IKZF2, TWIST1, PFKFB2, REEP1, CHST15, SLC39A9, ZNF862, SULF1, HNF4A

Gene set: hsa-miR-4305
